Organism: Homo sapiens
Source: miEAA, miRPathDB GO Molecular function mature

microRNAs (1):
- hsa-miR-1296-5p

microRNA set: K48-linked polyubiquitin modification-dependent protein binding
